Organism: Homo sapiens
Source: Harmonizome dataset HMDB Metabolites of Enzymes
Set type: metabolite
Association: protein-metabolite associations by manual literature curation
Measurement: association by literature curation

Genes (34):
P4HB, CEL, APOA4, DGAT2, MGLL, LIPG, SLC27A1, CPT1A, APOE, LIPE, MOGAT1, CPT1B, PNLIPRP2, CES1, APOA5, CETP, LPL, MTTP, MOGAT3, APOC3, MOGAT2, LIPC, LIPF, PNLIP, APOB,
LIPA, DGAT1, PNLIPRP1, PNPLA4, PNPLA3, CD36, PLB1, CPT2, APOA1

Gene list: TG(20:4(5Z,8Z,11Z,14Z)/20:1(11Z)/20:4(5Z,8Z,11Z,14Z))
Link: http://www.hmdb.ca/metabolites/HMDB54133
